# Drug Resistant Epilepsy

Organism: Homo sapiens
Source: DisGeNET, all sources
Class: Disease or Syndrome

Score 0.3 or more (1):
- DNM1L (dynamin 1L)

Score 0.1 to 0.3 (6):
- RHEB (Ras homolog, mTORC1 binding)
- KIF1A (kinesin family member 1A)
- MDH2 (malate dehydrogenase 2)
- ABCB1 (ATP binding cassette subfamily B member 1)
- CDKL5 (cyclin dependent kinase like 5)
- TBC1D9 (TBC1 domain family member 9)

Score below 0.1, mostly text-mined (177):
SCN1A, MTOR, SCN2A, ABCC2, GFAP, GRIN2A, HIF1A, MVP, CYP2C19, IL6, ABCC1, PAFAH1B1, SLC12A2, ABCB6, SLC12A5, ADK, ALB, BDNF, CYP2C9, CYP3A4, GAD2, HSD17B10, HMGB1, HTC2, IL1B,
LRP2, PTPN4, REST, CCL2, SLC2A1, SYT1, SYNJ1, SV2A, MCF2L, PANX1, KCNT1, PIGO, EFHC1, MIR146A, AGER, AKT1, SLC25A4, SLC25A6, APOE, ALDH7A1, BCL2, CXCR5, BRAF, CACNA1C, CASP1,
CASP3, CBR1, CDK5, CHI3L1, CNN3, COMT, CRK, CYP2C18, CYP2D6, CYP3A5, TIMM8A, DSCAM, EIF4E, EPO, EPRS1, FOXG1, FPR2, GABRA1, OPN1MW, GJA1, GLI3, GLO1, GRIA2, GRIA3, GRIK2,
GRIN1, GRIN2D, GRM1, GRM2, GRM3, GSR, HNRNPU, IL1A, IL17A, INSR, KCNA1, KCNA4, KCND3, LAMA2, LEP, MAP2, NFE2L2, NTRK2, P2RX7, PDGFRB, PIK3CA, PIK3CB, PIK3CD, PIK3CG, PIN1,
POLG, POMC, PPARG, PPP3CA, PROS1, QARS1, RELA, TRIM27, ROM1, RPS6, SCN8A, SGK1, SLA, SLC6A8, SLC12A3, TGFB1, TIMP4, TNF, TRIO, TSC2, TYR, VIP, WAS, RND2, MLRL,
HSD17B6, NR1I2, CACNA1H, ADIPOQ, ABCG2, MED23, CLOCK, KEAP1, CXCL13, FARS2, HPSE, RALBP1, NTNG1, SACM1L, FBXO28, PLCB1, SMUG1, PART1, FOXD3, NT5C, TLR7, ZDHHC3, FZR1, TDP2, TREM2,
RBFOX1, FAM20C, TBC1D24, LGR6, GORASP1, WNK1, HSPBAP1, NARS2, UBA5, L2HGDH, NTNG2, STRADA, AQP4-AS1, ARX, BRAT1, NEXMIF, MIR139, MIR142, MIR145, MIR223, MIR301A, MIR323A, OPN1MW2, CCR2, MIR298,
KIRREL3-AS2, OPN1MW3

UMLS: C1096063
